Organism: Homo sapiens
Source: ChEA3 tissue library, brain
Content: genes co-expressed with the factor in samples of this tissue

Co-expressed genes (300):
SLC8A1, LRP1B, GABRA4, ATRNL1, RYR2, GUCY1A2, BTBD8, LRRC7, GRM5, NALCN, AKAP11, TMOD2, HERC1, CDKL5, GRIA2, SYNE1, SYT16, RPL39P29, MYCBP2, FRMPD4, SLC4A10, SCN2A, REPS2, GXYLT1P3, MAP2,
STXBP5L, GRIN2B, ADGRB3, EPHA6, KCTD16, MYO5A, PCDH9, ARHGAP20, SPTBN1, CSRNP3, SAMD12, ANK2, ARHGEF12, NRSN1, DLG2, KCNMA1, NEGR1, STXBP5, DGKI, AKT3, PURA, NRXN1, FMN1, SLC1A2, EML2,
GRIN2A, MRTFB, VPS13C, RIMS1, CACNA1E, LONRF2, UNC80, ATP8A1, OTOGL, KCNS2, CSMD3, SORL1, BLTP1, LRRK2, VPS13D, RP11-667F9.1, SLC7A14, LMBRD2, SCN8A, DMXL2, CACNB4, C4orf50, FAM169A, PLCB1, ZNF831,
RGS7BP, PEX5L, FRRS1L, SLC24A2, HIVEP2, SCN1A, ATP2B1, GDA, DST, ARAP2, GABRB2, PEG3, AJAP1, CHL1, SHC3, GABRA2, ERBB4, SGIP1, ZNF727, FUT9, MAPK9, KCNH1, TRHDE, KCNA4, RIMBP3,
UBR3, DGKB, ATXN1, ST8SIA3, TMSB4XP6, CADM2, CREG2, CNTN1, SMG1P1, PCLO, PIK3R1, PLPPR4, WDFY3, KCNH5, ATP13A4, GABRG1, FAT3, FBXW7, NBEA, MAP3K5, UNC13C, PSD3, PAK3, DOCK4, PTPRT,
KCNQ5, MEF2C, HOMER1, RAB3C, ANKRD36BP2, PRKCB, PRKACB, NTRK3, TTN, ERC2, GABRB1, CTB-127M13.1, KALRN, ARFGEF3, TMEM132B, IPCEF1, SV2B, LMO3, NEDD4, NR3C2, KPNA5, ZDHHC23, HECW2, EPS15, UHMK1,
RABGAP1L, VPS13A, RP6-60B16.1, MCF2L2, SLC2A13, OXR1, TULP4, MYO9A, DNAJB14, KCNN2, RIMS2, RAPGEF4, PPFIA2, STEAP2, DOK6, LRRTM2, LNPEP, TTLL7, MAPK10, DOCK9, CLIP4, BMPR2, ERICH3, AP000769.1, RALGAPA1,
RAPGEF5, ATP8B4, WDR17, CALM1, PPP4R4, NF1, MAN1A2, CPEB3, RANBP3L, JAKMIP1, RASGRF2, EXOC6B, SPARCL1, KCNA2, PDP1, GAD2, DMD, NFAT5, AKAP5, PDE4DIP, CSMD1, ADGRL3, GRIA3, ACVR1C, NDUFS1,
GRIK2, CNTN5, FRY, HTR4, RAPGEF2, BRAF, CNKSR2, AC090625.1, SMARCA2, RP11-47I22.4, NSFP1, MDGA2, GPR179, HCN1, LPGAT1, ANK3, PJA2, KCNB1, NECAB1, ITPR1, KCNC2, HTR1F, THRB, MACF1, CLSTN2,
RGPD6, IQCJ, TNIK, GLS, AK5, RAB27B, CHIC1, LYST, SMG1P3, ARHGAP26, WDR74, MCTP1, SCAI, TNR, RORB, RXFP1, ADAM22, ROCK2, SLC16A7, DCLK1, ARHGEF9, VSTM2A, CLASP2, GLRA3, ATP9A,
CDH9, RP11-556G22.1, DPY19L2P1, PRKAR1A, GPRASP1, DOCK3, ARHGAP32, RYR3, NETO1, ARPP19, FAM135B, PPP1R9A, B3GALT2, C1QL3, DNM3, KCNG3, OPA1, HLF, DMXL1, FTO, ARHGAP5, TMEM45A, NAPB, PREPL, ANKS1B,
RP11-434C1.6, DNAH7, PTPN11, HS6ST3, LRFN5, KIF3A, MBNL2, DIO2, KIF5C, RPS29P22, TRIM2, BLOC1S6, SGTB, KCNQ3, RLIM, SORBS1, ZDBF2, KIAA1549L, NAPG, PREX2, KRT222, TAOK1, NAV3, ZNF354B, RORA

Transcription factor: ZNF483 (zinc finger protein 483)
